pituitary adenoma
Homo sapiens, Rat Genome Database disease ontology annotations

A pituitary gland benign neoplasm that derives from glandular epithelial cells.

Identifier: DOID:3829
Synonyms: adenoma of the pituitary gland; pituitary adenomas; pituitary gland adenoma
Parent terms: is a pituitary gland benign neoplasm; is a adenoma
Child terms with annotated genes: pituitary adenoma 5 (3); pituitary adenoma 1 (1); pituitary adenoma 3 (1); functioning pituitary adenoma (19)
Evidence codes: IAGP association of genotype and phenotype; IEP expression pattern; ISO sequence orthology

Genes annotated directly (6):
- GNAS (GNAS complex locus): IAGP from ClinVar PMID:11784876
- AVPR1B (arginine vasopressin receptor 1B): IEP PMID:28692683
- MAP2K2 (mitogen-activated protein kinase kinase 2): IAGP from ClinVar PMID:17366577
- LZTR1 (leucine zipper like post translational regulator 1): IAGP from ClinVar PMID:25741868
- GRK2 (G protein-coupled receptor kinase 2): IEP PMID:24169548
- CDKN1B (cyclin dependent kinase inhibitor 1B): ISO PMID:12036912

Further genes annotated to more specific terms (18):
AIP ALK BMP4 CDH23 CDKN1A CEBPD GH1 GNAI2 GPR101 HPGD MEIS1 MEN1 MYC NOG NPY5R PRL PTGS2 USP8
